Organism: Homo sapiens
Source: Harmonizome dataset Pathway Commons Protein-Protein Interactions
Set type: interacting protein
Association: protein-protein associations from low-throughput or high-throughput protein-protein interaction data
Measurement: association by data aggregation

Genes (9):
RBL2, RB1, E2F1, RBL1, FBXO6, TBP, TAF1, CAPN1, IGF2R

Gene set: CREG1
cellular repressor of E1A-stimulated genes 1. The adenovirus E1A protein both activates and represses gene expression to promote cellular proliferation and inhibit differentiation. The protein encoded by this gene antagonizes transcriptional activation and cellular transformation by E1A. This protein shares limited sequence similarity with E1A and binds both the general transcription factor TBP and the tumor suppressor pRb in vitro. This gene may contribute to the transcriptional control of cell growth and differentiation. [provided by RefSeq, Jul 2008] (NCBI Entrez Gene Database, 8804)
Link: http://www.ncbi.nlm.nih.gov/gene/8804
